Curated Gene Ontology annotations of one organism
Evidence codes: ISS sequence or structural similarity

social behavior (biological process, GO:0035176)
- Gp-9 (Pheromone-binding protein Gp-9): involved in, ISS

extracellular region (cellular component, GO:0005576)
- Gp-9: located in, ISS

Organism: Solenopsis macdonaghi
